# PTP4A3

Organism: Homo sapiens
Source: miEAA, NPInter mature

microRNAs (7):
- hsa-miR-1203
- hsa-miR-1233-3p
- hsa-miR-137-3p
- hsa-miR-1913
- hsa-miR-23a-3p
- hsa-miR-23b-3p
- hsa-miR-324-3p
